GTPase activity (GO:0003924)
Caenorhabditis elegans, WormEnrichr library GO Molecular Function GeneRIF

Set type: genes linked to the term through PubMed papers that mention both

Genes (74):
- bmk-1 (Kinesin-like protein)
- par-6 (Partitioning defective protein 6)
- snt-1 (C2 domain-containing protein;Synaptotagmin-1)
- clp-1 (Calpain clp-1)
- tbc-8 (Rab GTPase-activating protein tbc-8)
- spd-1 (Protein regulator of cytokinesis 1)
- let-60 (Ras protein let-60)
- rin-1 (Protein kinase domain-containing protein;Protein sprint;Rab-GAP TBC domain-containing protein;SH2 domain-containing protein;TLDc domain-containing protein;VPS9 domain-containing protein)
- sorf-1 (Suppressor of organelle fusion 1)
- ani-1 (Anillin-like protein 1)
- rab-3 (Ras-related protein Rab-3)
- par-3 (PDZ domain-containing protein;Partitioning defective protein 3)
- mtm-1 (Phosphatidylinositol-3,5-bisphosphate 3-phosphatase mtm-1)
- rhgf-2 (DH domain-containing protein)
- sphk-1 (Sphingosine kinase 1)
- sar-1 (Small COPII coat GTPase SAR1)
- vps-34 (Phosphatidylinositol 3-kinase catalytic subunit type 3)
- sand-1 (Vacuolar fusion protein MON1 homolog)
- rei-1 (Guanine nucleotide exchange factor rei-1)
- mpz-1 (PDZ domain-containing protein)
- lst-4 (PX domain-containing protein;Sorting nexin lst-4)
- dma-1 (LRRCT domain-containing protein)
- bli-3 (Dual oxidase 1)
- rho-1 (Ras-like GTP-binding protein rhoA)
- rab-5 (small monomeric GTPase)
- ced-12 (Cell death abnormality protein 12)
- pvf-1 (Platelet-derived growth factor (PDGF) family profile domain-containing protein)
- cnt-1 (ANK_REP_REGION domain-containing protein;Arf-GAP with coiled-coil, ANK repeat and PH domain-containing protein 2;Truncated cnt-1)
- ced-9 (Apoptosis regulator ced-9)
- crml-1 (CARMIL pleckstrin homology domain-containing protein)
- dop-3 (Dopamine receptor 3)
- cdc-42 (Cell division control protein 42 homolog)
- mig-2 (Ras-related C3 botulinum toxin substrate 1;Signal recognition particle protein)
- ccz-1 (Vacuolar fusion protein CCZ1 homolog)
- lin-45 (Raf homolog serine/threonine-protein kinase)
- dhc-3 (Dynein Heavy Chain)
- let-23 (Receptor tyrosine-protein kinase let-23;receptor protein-tyrosine kinase)
- sorf-2 (Suppressor of organelle fusion 2)
- rab-11.1 (Ras-related protein rab-11.1)
- rhgf-1 (Guanine nucleotide exchange factor)
- rab-10 (Ras-related protein Rab-10)
- egl-30 (Guanine nucleotide-binding protein subunit alpha)
- mma-1 (Leucine-rich PPR motif-containing protein, mitochondrial)
- vab-1 (Ephrin receptor 1)
- mib-1 (RING-type domain-containing protein)
- unc-116 (Kinesin heavy chain)
- rab-7 (Ras-related protein Rab-7a)
- nca-2 (Ion transport domain-containing protein)
- rab-6.2 (Ras-related protein rab-6.2)
- gdi-1 (Rab GDP dissociation inhibitor)
- grp-1 (GTP exchange factor for ARFs 1)
- spv-1 (F-BAR domain-containing protein;Spermathecal Physiology Variant)
- cnt-2 (Arf-GAP with ANK repeat and PH domain-containing protein cnt-2)
- unc-73 (CRAL-TRIO domain-containing protein;DH domain-containing protein;Rho guanine nucleotide exchange factor 26;Triple functional domain protein)
- ndx-2 (Putative nudix hydrolase 2)
- ced-5 (Dedicator of cytokinesis protein 1)
- memo-1 (Protein MEMO1;Protein memo-1 homolog)
- ran-1 (GTP-binding nuclear protein ran-1)
- mrck-1 (Serine/threonine-protein kinase mrck-1;non-specific serine/threonine protein kinase)
- eat-17 (Rab GTPase-activating protein eat-17)
- unc-40 (Netrin receptor unc-40)
- tbc-2 (PH domain-containing protein)
- lin-18 (Inactive tyrosine-protein kinase RYK)
- ced-2 (Cell death abnormality protein 2;SH3 domain-containing protein)
- ain-1 (ALG-1 INteracting protein)
- grk-2 (G protein-coupled receptor kinase 2)
- daf-18 (Phosphatidylinositol 3,4,5-trisphosphate 3-phosphatase and dual-specificity protein phosphatase daf-18)
- unc-43 (Calcium/calmodulin-dependent protein kinase II association-domain domain-containing protein;Calcium/calmodulin-dependent protein kinase type II)
- cls-1 (Protein CLASP-1)
- cyk-4 (Rac GTPase-activating protein 1)
- ced-10 (Ras-related protein ced-10)
- let-502 (Rho-associated protein kinase let-502)
- drn-1 (GTP-binding protein drn-1)
- ksr-1 (Kinase suppressor of Ras A)
